Gene set: Hypertrichosis congenital generalized X-linked
Species: Homo sapiens
Database: Enrichr library Rare Diseases AutoRIF ARCHS4 Predictions
Set type: genes associated with a disease
Resource: https://amp.pharm.mssm.edu/geneshot/

Genes (200):
DCHS1, PHLDB1, CTNND2, DIPK1C, DTNA, B4GALNT4, PLXDC1, CNTFR, NEO1, CRYAB, PEA15, SOX2, ARHGEF10L, FAM181B, TGFB2, TYRO3, KCNJ8, DENND2B, ITIH5, ID4, TNFRSF19, SCRG1, SPRED1, RND2, ILDR2,
EDNRB, MIR9-1HG, JAM2, PLXNB1, ZBTB20, IRX2, TSPAN11, RGL1, RAB7B, GOLM1, SEMA5B, LRIG1, RNASE1, GPRC5B, CSPG4, SORCS2, WASF3, CPNE2, ABCC9, GRIK4, ZNF358, NFATC4, ABAT, KIF1B, ZFP36L1,
ZNF532, LRRC4B, COL4A5, CD276, ATP1A2, DCLK2, COL4A6, CDC42EP4, CSPG5, APOE, HSP90AA1, RCOR2, SDC3, HES1, NAV2, FGFBP3, PTPRS, TRIL, TTYH2, FGFR2, MSI2, ZNF219, SPON1, DNAJB4, TMTC2,
EPHB3, PXDC1, NTN1, TMEM51, ARHGAP31, PDZRN3, FABP7, SPARCL1, TCF7L1, ZCCHC24, LHFPL2, FAM20C, ZSCAN18, PHLPP1, TTYH3, SHISA3, WIF1, GPR137B, PCGF2, PLTP, CACNG7, CRB2, ARNT2, SEMA5A, NES,
NOTCH3, CLIP2, JUN, FBXL7, FGFR3, OBSL1, DDR1, PFKFB3, ARHGEF11, FZD1, SRC, NTRK2, TBC1D16, GPM6B, CD81, TEAD2, POU3F3, FUCA1, FRMD4A, HSPA1A, COL9A1, NCAN, PTCH1, ATN1, EGR1,
SPAG9, NKAIN4, NPAS3, SELENON, METRN, TSPAN18, DTX4, VANGL2, PTN, PLPP3, VIM, STAB1, ARHGEF17, HIPK2, ATF3, BOC, MMP19, FGFR1, LRP4, MEGF8, NLGN2, MEOX2, WSCD1, SALL1, S100A1,
CDON, HES5, ATP1B2, S100B, TLE1, SMO, SASH1, PYGO1, SEMA6B, QKI, NR2F1, RGMA, KAZN, EFS, ADGRA3, GLI3, SOX21, SMOC1, NRP2, SPHK1, ARHGEF40, MDFI, CADM4, RGS12, NR2F2,
MARCKSL1, TTYH1, MSC, AGPAT4, CTSB, SH3PXD2B, SCN4B, SRGAP3, LGMN, SALL3, BCAN, CACHD1, DAAM2, FMNL2, SOX1, PCDHGC3, RND1, C1QC, BIRC7, ADCYAP1R1, COL11A2, LGI4, C1QA, MPDZ, MEX3A
